# substrate-dependent cell migration, cell attachment to substrate

Organism: Mus musculus
Source: Gene Ontology annotations
Aspect: biological process
Evidence codes: IDA direct assay; IMP mutant phenotype

The formation of adhesions that stabilize protrusions at the leading edge of a migrating cell; involves integrin activation, clustering, and the recruitment of structural and signaling components to nascent adhesions.

Genes annotated directly (3):
- Epb41l5 (erythrocyte membrane protein band 4.1 like 5): acts upstream of or within, IMP PMID:18794329
- Spag6l (sperm associated antigen 6-like): acts upstream of or within, IMP (occurs in fibroblast) PMID:26585507
- Tnfrsf12a (tumor necrosis factor receptor superfamily, member 12a): acts upstream of or within, IDA PMID:10551889

Identifier: GO:0006931
Synonyms: substrate-bound cell migration, cell attachment to substrate
Parent terms: is a cell-substrate adhesion; part of substrate-dependent cell migration
